Compounds and their targets, DGIdb
Organism: Homo sapiens

R1295: ITGB1 (TdgClinicalTrial); ITGA4 (TdgClinicalTrial); ITGB7 (TdgClinicalTrial)
PF-04605412: ITGB1 (antibody; TALC); ITGA5 (antibody, inhibitor; ChEMBL, TALC)
RECOMBINANT C5A: ITGB2 (NCI)
BUTEIN: ITGB2 (NCI); POLK (DTC)
MLNM-2201: ITGB2 (inhibitor; ChEMBL)
MLN-01: ITGB2 (inhibitor; ChEMBL)
AME-133V: ITGB2 (inhibitor; ChEMBL); MS4A1 (TTD)
ERLIZUMAB: ITGB2 (negative modulator; ChEMBL)
CYPATE: ITGB3 (DTC); ITGAV (DTC)
GANTOFIBAN: ITGB3 (TdgClinicalTrial); ITGA2B (TdgClinicalTrial)
TADOCIZUMAB: ITGB3 (inhibitor; ChEMBL); ITGA2B (inhibitor; ChEMBL)
INTETUMUMAB: ITGB5 (inhibitor; ChEMBL, TdgClinicalTrial); ITGB3 (inhibitor; ChEMBL, TdgClinicalTrial); ITGAV (inhibitor; ChEMBL, TdgClinicalTrial)
ETROLIZUMAB: ITGB7 (inhibitor; ChEMBL, TTD); ITGA7 (antibody; GuideToPharmacology)
US10035778, Example 12: ITGB8 (TTD)
US10035778, Example 1: ITGB8 (TTD)
US10035778, Example 16: ITGB8 (TTD)
PF-06465469: ITK (DTC)
JTE-051: ITK (TTD)
COMPOUND 4G [PMID: 21316219]: ITK (inhibitor; GuideToPharmacology)
GNE-4997: ITK (inhibitor; GuideToPharmacology)
GNF362: ITPKA (inhibitor; GuideToPharmacology); ITPKB (inhibitor; GuideToPharmacology); ITPKC (inhibitor; GuideToPharmacology)
XESTOSPONGIN C: ITPR1 (inhibitor; GuideToPharmacology)
ADENOPHOSTIN A: ITPR2 (activator; GuideToPharmacology); ITPR1 (activator; GuideToPharmacology)
INOSITOL 2,4,5-TRISPHOSPHATE: ITPR2 (activator; GuideToPharmacology); ITPR1 (activator; GuideToPharmacology)
IP3: ITPR3 (activator; GuideToPharmacology); ITPR1 (activator; GuideToPharmacology); ITPR2 (activator; GuideToPharmacology)
PERILLYL ALCOHOL: IVL (NCI); MYC (NCI); HSPA4 (NCI)
VSV-delta51: JAK1 (JAX-CKB); JAK2 (JAX-CKB)
GLPG-0555: JAK1 (inhibitor; ChEMBL)
INCB-047986: JAK1 (inhibitor; ChEMBL)
AZD4205: JAK1 (inhibitor; ChEMBL)
ITACITINIB: JAK1 (inhibitor; ChEMBL, GuideToPharmacology); TYRO3 (TTD); JAK2 (inhibitor; GuideToPharmacology)
POVORCITINIB: JAK1 (inhibitor; GuideToPharmacology)
COMPOUND 5E [PMID: 28580438]: JAK1 (inhibitor; GuideToPharmacology); FLT3 (inhibitor; GuideToPharmacology); PDGFRB (inhibitor; GuideToPharmacology)
DEURUXOLITINIB: JAK1 (inhibitor; GuideToPharmacology); JAK2 (inhibitor; GuideToPharmacology)
XL019: JAK1 (inhibitor; GuideToPharmacology); JAK2 (inhibitor; GuideToPharmacology, TdgClinicalTrial); JAK3 (inhibitor; GuideToPharmacology)
RITLECITINIB: JAK1 (inhibitor; GuideToPharmacology); JAK3 (inhibitor; GuideToPharmacology, JAX-CKB)
JAK3 INHIBITOR IV: JAK1 (inhibitor; GuideToPharmacology); TGM2 (inhibitor; GuideToPharmacology); JAK3 (inhibitor; GuideToPharmacology)
AG 1296: JAK2 (DTC); SMN1 (DTC); SMN2 (DTC)
A-1155463: JAK2 (JAX-CKB)
PIM KINASE INHIBITOR LGH447: JAK2 (JAX-CKB)
